Organism: Homo sapiens
Source: miEAA, NPInter mature

microRNAs (11):
- hsa-miR-582-3p
- hsa-miR-1827
- hsa-miR-3191-3p
- hsa-miR-3150a-3p
- hsa-miR-141-3p
- hsa-miR-939-5p
- hsa-miR-657
- hsa-miR-505-3p
- hsa-miR-650
- hsa-miR-940
- hsa-miR-425-3p

microRNA set: SLC35A2
